D3 vitamins binding
Homo sapiens, Gene Ontology annotations

Binding to D3 vitamins.

Identifier: GO:1902271
Parent terms: is a vitamin D binding
Child terms with annotated genes: calcitriol binding (1); calcidiol binding (1)
Aspect: molecular function
Evidence codes: IDA direct assay

Genes annotated directly (1):
- CYP2R1 (cytochrome P450 family 2 subfamily R member 1): enables, IDA PMID:18511070

Further genes annotated to more specific terms (2):
VDR GC
